Organism: Rattus norvegicus
Source: miEAA, GO Annotations indirect mature

microRNAs (2):
rno-miR-29b-3p, rno-miR-542-3p

microRNA set: collagen-activated tyrosine kinase receptor signaling pathway (GO:0038063)
